HuBMAP ASCT+B Annotations
Organism: Homo sapiens
Source: Harmonizome
Anatomical structure and cell type biomarker annotations from the HuBMAP ASCT+B tables

Brain_CT2_Inh L5-6 PVALB MEPE: MEPE, MYBPC1, SVIL
Lymph node_CT1_Mast Cell: KIT, MS4A2, TPSAB1, TPSB2
Brain_CT2_Splat 336: ONECUT1, SACK1B
Small intestine_CT1_eosinophil: PTGDR2
Brain_CT2_CGE 288: CA2, CRH, CXCL14, ROR2
Brain_CT2_Exc L5-6 FEZF2 C9orf135-AS1: FOXP2, SEMA5A
Kidney_CT1_Collecting Duct Intercalated Cell: ATP6V0D2, CA2
Urinary bladder_CT2_myofibroblast cell of bladder: MFAP4, STC1, TNC
Spinal cord_CT1_Ependymal Cell: CFAP73
Liver_CT2_Eomes low Liver NK cell: CD69, CXCR6, ITGA1, ITGAE, NCAM1, TBX21
Brain_CT2_LLC 267: CHST9, DDR2, MET
Brain_CT2_Inh L5-6 SST BEAN1: ADAMTSL1, SEMA5A, THSD7B, TRHDE
Lymph node_CT1_Conventional Dendritic Cell cDC2: CD1C, CD86, CLEC10A
Brain_CT2_OPC 32: MROH9
Urinary bladder_CT2_DPT+ fibroblast cell of bladder: C7, DCN, DPT
Spleen_CT1_Tingible Body Macrophage: APOE, CD5L, CD68
Brain_CT2_Astro 60: APOE, EDNRB, TNC
Brain_CT2_LLC 275: CA2, CXCL14, PDGFD, SFRP1
Brain_CT2_Misc 176: COBLL1, FREM2
Brain_CT2_Splat 353: GATA3, HPGD
Brain_CT2_Inh L5-6 SST FBN2: HCRTR2, KLHL1
Palatine tonsil_CT1_regulatory T cell: CD4, FOXP3
Kidney_CT1_Outer Medullary Collecting Duct Principal Cell: AQP2, AQP3, FXYD4, GATA3, SCNN1G
Lymph node_CT1_Plasmacytoid Dendritic Cell: CLEC4C, GZMB, IL3RA, JCHAIN, TCF4
Brain_CT2_Inh L3-5 SST OR5AH1P: ADAMTS5, FBXL7, SST
Peripheral nervous system_CT4_nodose ganglion TRPV1 neuron: TRPV1
Brain_CT2_Exc L5 THEMIS RGPD6: DDR2, THEMIS
Liver_CT1_columnar cell has ciliae: CFTR
Small intestine_CT1_tuft cell: DCLK1, IRF7, SELENBP1
Brain_CT2_Exc L3-5 RORB LNX2: TRABD2A
